magnesium ion binding
Homo sapiens, Harmonizome dataset GO Molecular Function Annotations 2015

Interacting selectively and non-covalently with magnesium (Mg) ions. (Gene Ontology, GO_0000287)

Link: http://amigo.geneontology.org/amigo/term/GO:0000287
Set type: molecular function

Genes (185):
AASDHPPT, ABL1, ABL2, ADCY10, ADPRH, ADPRHL1, ADSS1, ADSS2, ALPI, ALPP, ATP10A, ATP10B, ATP10D, ATP11A, ATP11B, ATP11C, ATP4A, ATP8A1, ATP8A2, ATP8B1, ATP8B2, ATP8B3, ATP8B4, ATP9A, ATP9B,
BPNT1, BRSK1, BRSK2, CDC42BPA, CDC42BPB, CDC42BPG, CERK, CILK1, COMT, CSNK1G2, DCTPP1, DIS3L2, DUT, DXO, DYRK2, DYRK3, ENDOV, ENO1, ENO2, ENO3, ENOPH1, ENOSF1, EPHX2, ERN1, ERN2,
EYA2, FAN1, FARS2, FARSB, FDXACB1, FEN1, FIGNL1, FOXK2, GCK, GCLC, GEM, GLUL, GSS, GTPBP10, HACL1, HACL2, HMGCL, HPGDS, HPRT1, IDH1, IDH2, IDH3A, IDH3B, IDH3G, IMPA1,
IRAK3, IRAK4, ITPK1, LATS1, LHPP, MAP2K7, MAP3K20, MAP3K5, MAP3K6, MAP3K7, MAP3K8, MAPK12, MARK1, MARK2, MAST1, MAST2, MAST3, MAST4, MOV10L1, MSH2, MSH6, MTG2, MTHFD2, MTPAP, NCS1,
NEK6, NIM1K, NLK, NLRC4, NME1, NT5C1A, NT5C3A, NT5C3B, NUAK2, NUDT16, NUDT18, NUDT3, NUDT5, NUDT7, OPA1, OXSR1, P2RX7, PAPOLA, PCK1, PDXK, PDXP, PGM1, PGM2, PGM3, PGM5,
PGP, PI4K2A, PIF1, PINK1, PKLR, PKM, PPA1, PPA2, PPM1A, PPM1B, PPM1N, PRKACB, PRPS1, PRPS1L1, PRPS2, PRPSAP1, PRPSAP2, PRTFDC1, PSPH, PTEN, REV1, RNASEH1, RPS6KA1, RPS6KA2, RPS6KA3,
RPS6KA4, RPS6KA5, RPS6KA6, RRAGC, S100P, SIK2, SIK3, SNCA, SNRK, SPHK1, SRPK1, SRPK2, SRR, STK11, STK26, STK3, STK36, STK38, STK38L, STK4, TDP2, TESC, THG1L, THTPA, TOP2A,
TREX2, TSSK1B, TSSK2, TSSK3, TSSK4, TSSK6, WEE1, WEE2, WRN, YDJC
